Organism: Homo sapiens
Source: Human Phenotype Ontology gene annotations

Genes with this phenotype in their diseases (1):
- B3GALT6 (beta-1,3-galactosyltransferase 6): B3GALT6-related spondylodysplastic Ehlers-Danlos syndrome (ORPHA:536467, occasional)

Phenotype: Anterior atlanto-occipital dislocation
Identifier: HP:0005678
Parent terms: is a Atlantoaxial dislocation
